# dentate gyrus (part 2 of 2)

Organism: Mus musculus
Source: Alliance of Genome Resources curated wild-type expression
Aspect: anatomical structure
Further genes annotated only to more specific terms: 438

Genes expressed here, continued:
- Mbnl2: (TS28, immunohistochemistry) PMID:35606145
- Mboat7: (TS26, immunohistochemistry) PMID:23097495
- Mcm2: (TS26, immunohistochemistry) PMID:23285135; (TS28, immunohistochemistry) PMID:23285135
- Mecp2: (TS28, RNA in situ) PMID:15780747; (TS28, RNA in situ) PMID:15917271
- Med1: (TS28, RNA in situ) PMID:12270043; (TS26, RNA in situ) PMID:12270043; 1 more
- Mef2a: (TS28, immunohistochemistry) PMID:9013788
- Meg3: (TS27, RNA in situ) PMID:16356785; (TS28, RNA in situ) PMID:16356785
- Mgat5b: (TS28, RNA in situ) PMID:22715095
- Mirlet7d: (TS27, RNA in situ) PMID:31653921
- Mki67: (TS25, immunohistochemistry) PMID:32081718; (TS28, immunohistochemistry) PMID:29088697; 1 more
- Mmp24: (TS28, immunohistochemistry) PMID:11714638; (TS28, RNA in situ) PMID:11714638
- Mocs2: (TS28, knock-in reporter) PMID:27138983
- Mrtfa (myocardin related transcription factor A): (TS26, RNA in situ) PMID:16945101
- Msi2: (TS28, immunohistochemistry) PMID:11588182
- Mtmr2: (TS28, RNA in situ) PMID:12045210
- Mycbp2: (TS27, RNA in situ) PMID:12036515; (TS28, RNA in situ) PMID:12036515
- Mycn: (TS28, RNA in situ) PMID:15226823
- Myt1l: (TS26, RNA in situ) PMID:24214099
- Nav2: (TS28, RNA in situ) PMID:32081718; (TS25, RNA in situ) PMID:32081718
- Ncam1: (TS28, immunohistochemistry) PMID:18001149
- Ncan: (TS28, RNA in situ) PMID:21353194
- Nedd8 (neural precursor cell expressed, developmentally down-regulated gene 8): (TS28, RNA in situ) PMID:15183309
- Nefm: (TS28, immunohistochemistry) PMID:35496908
- Negr1: (TS27, RNA in situ) PMID:34599206; (TS28, RNA in situ) PMID:34599206
- Neil3: (TS27, RNA in situ) PMID:19426544
- Nek6: (TS28, RNA in situ) PMID:11744387
- Nek7: (TS28, RNA in situ) PMID:11744387
- Neo1: (TS28, RNA in situ) PMID:23457482
- Nes (nestin): (TS27, immunohistochemistry) PMID:23285135; (TS28, immunohistochemistry) PMID:20977890; 4 more
- Neto1: (TS28, RNA in situ) PMID:15464227
- Neurod1: (TS26, immunohistochemistry) PMID:24038449; (TS28, RNA in situ) PMID:8816493; 5 more
- Neurod2: (TS28, RNA in situ) PMID:8816493; (TS26, RNA in situ) PMID:15084498
- Neurod6: (TS28, RNA in situ) PMID:7744035
- Neurog2: (TS26, RNA in situ) PMID:15084498
- Nexmif: (TS25, RNA in situ) PMID:22531377; (TS27, RNA in situ) PMID:19524067
- Nfia: (TS28, immunohistochemistry) PMID:18335562; (TS28, RNA in situ) PMID:9056636; 1 more
- Nfib: (TS28, RNA in situ) PMID:9056636; (TS28, immunohistochemistry) PMID:18335562; 2 more
- Nfil3: (TS28, knock-in reporter) PMID:19995955
- Nfix: (TS28, RNA in situ) PMID:9056636
- Nkx1-2: (TS28, RNA in situ) PMID:10681422
- Nme1: (TS28, immunohistochemistry) PMID:17033939
- Notch1: (TS26, RNA in situ) PMID:15084498
- Npas1: (TS28, RNA in situ) PMID:9012850
- Npc1: (TS28, RNA in situ) PMID:10936208
- Npm1: (TS28, immunohistochemistry) PMID:30553452
- Npy1r: (TS28, RNA in situ) PMID:9722158
- Npy2r: (TS28, RNA in situ) PMID:9722158
- Npy5r: (TS28, RNA in situ) PMID:9722158
- Nr2c2: (TS28, RNA in situ) PMID:9006963
- Nrgn (neurogranin): (TS28, RNA in situ) PMID:20693275
- Nrp1: (TS26, RNA in situ) PMID:8748368
- Nrp2: (TS28, RNA in situ) PMID:10707970; (TS28, RNA in situ) PMID:20006658
- Nsdhl (NAD(P) dependent steroid dehydrogenase-like): (TS28, immunohistochemistry) PMID:21129721; (TS27, immunohistochemistry) PMID:19631568
- Ntn1: (TS24, RNA in situ) PMID:11044395; (TS28, RNA in situ) PMID:11044395; 1 more
- Ntrk3: (TS28, RNA in situ) PMID:8223273
- Nwd1: (TS28, immunohistochemistry) PMID:30004576
- Nwd2: (TS28, RNA in situ) PMID:36341976
- Opcml: (TS27, RNA in situ) PMID:34599206; (TS28, RNA in situ) PMID:34599206
- Pafah1b1 (platelet-activating factor acetylhydrolase, isoform 1b, subunit 1): (TS28, RNA in situ) PMID:22522921
- Pag1 (phosphoprotein associated with glycosphingolipid microdomains 1): (TS28, RNA in situ) PMID:21915273
- Pax6 (paired box 6): (TS26, immunohistochemistry) PMID:24038449; (TS28, immunohistochemistry) PMID:24038449
- Pcdh1: (TS28, RNA in situ) PMID:18729229
- Pcdh7: (TS28, RNA in situ) PMID:29548751
- Pcgf2: (TS26, RNA in situ) PMID:16786585
- Pcna: (TS28, immunohistochemistry) PMID:18651664; (TS28, immunohistochemistry) PMID:9831645; 2 more
- Pde1b: (TS28, knock-in reporter)
- Pde2a: (TS28, immunohistochemistry) PMID:19506089
- Pdgfa: (TS28, RNA in situ) PMID:1986867
- Pds5b: (TS28, RNA in situ) PMID:17652350
- Penk: (TS28, knock-in reporter) PMID:25071457
- Perl: (TS28, knock-in reporter) PMID:26034286
- Phactr4: (TS28, immunohistochemistry) PMID:22766235; (TS28, RNA in situ) PMID:22766235; 1 more
- Phc3: (TS26, RNA in situ) PMID:16786585
- Phf6: (TS28, RNA in situ) PMID:17698420; (TS27, RNA in situ) PMID:17698420
- Pikfyve: (TS28, RNA in situ) PMID:15018809
- Pip4k2a: (TS28, RNA in situ) PMID:15018809
- Pip4k2b: (TS28, RNA in situ) PMID:15018809
- Pip4k2c: (TS28, RNA in situ) PMID:15018809
- Pip5k1a: (TS28, RNA in situ) PMID:15018809
- Pip5k1b: (TS28, RNA in situ) PMID:15018809
- Pip5k1c: (TS28, RNA in situ) PMID:15018809
- Pitpnc1: (TS28, RNA in situ) PMID:12562526
- Pitpnm1: (TS28, RNA in situ) PMID:12562526
- Pitpnm2: (TS28, RNA in situ) PMID:12562526
- Plat: (TS28, RNA in situ) PMID:8801257
- Pld1: (TS28, RNA in situ) PMID:9307024
- Pld2: (TS28, RNA in situ) PMID:9307024
- Plp1: (TS28, immunohistochemistry) PMID:12966208; (TS25, immunohistochemistry) PMID:12966208
- Plppr5: (TS28, immunohistochemistry) PMID:35496908
- Plxna1: (TS27, RNA in situ) PMID:11241833
- Plxna4 (plexin A4): (TS28, RNA in situ) PMID:12591607; (TS27, RNA in situ) PMID:12591607
- Pmm1: (TS28, immunohistochemistry) PMID:16115222
- Pmm2: (TS28, immunohistochemistry) PMID:16115222
- Pnck: (TS28, RNA in situ) PMID:10673339; (TS28, RNA in situ) PMID:17056143
- Pnpla6 (patatin-like phospholipase domain containing 6): (TS28, RNA in situ) PMID:10640712
- Podxl: (TS28, RNA in situ) PMID:15661640; (TS27, RNA in situ) PMID:15661640
- Pogz: (TS25, immunohistochemistry) PMID:31430754; (TS28, immunohistochemistry) PMID:31430754; 1 more
- Pphln1: (TS28, knock-in reporter) PMID:19621438
- Ppp1r16b: (TS27, RNA in situ) PMID:12638124
- Ppp1r9b: (TS28, RNA in situ) PMID:14550532
- Ppp2r5b (protein phosphatase 2, regulatory subunit B', beta): (TS28, RNA in situ) PMID:15095873
- Ppp2r5c: (TS28, RNA in situ) PMID:15095873
- Ppp2r5d: (TS28, RNA in situ) PMID:15095873
- Ppp2r5e: (TS28, RNA in situ) PMID:15095873
- Ppp4r3a: (TS28, immunohistochemistry) PMID:24209749
- Prdm8: (TS28, immunohistochemistry) PMID:19616129; (TS28, RNA in situ) PMID:19050759
- Prickle1: (TS28, knock-in reporter) PMID:23420014; (TS28, RNA in situ) PMID:23420014; 3 more
- Prickle2: (TS28, RNA in situ) PMID:16487141
- Prkaca: (TS28, RNA in situ) PMID:2619996
- Prkacb: (TS28, RNA in situ) PMID:2619996
- Prkar1a: (TS28, RNA in situ) PMID:2619996
- Prkar1b: (TS28, RNA in situ) PMID:2619996
- Prkar2a: (TS28, RNA in situ) PMID:2619996
- Prkar2b: (TS28, RNA in situ) PMID:2619996
- Prnp: (TS28, RNA in situ) PMID:20394048
- Prox1: (TS25, immunohistochemistry) PMID:23863479; (TS25, immunohistochemistry) PMID:19020026; 16 more
- Prune1: (TS28, immunohistochemistry) PMID:17033939
- Ptprd: (TS27, RNA in situ) PMID:27026654
- Ptprk: (TS28, RNA in situ) PMID:9510027
- Ptpro (protein tyrosine phosphatase receptor type O): (TS28, knock-in reporter)
- Ptprz1: (TS28, RNA in situ) PMID:8387522
- Pvalb: (TS28, immunohistochemistry) PMID:37311798; (TS28, immunohistochemistry) PMID:29184203; 4 more
- Rack1: (TS26, RNA in situ) PMID:16414032; (TS28, immunohistochemistry) PMID:16414032
- Rai1: (TS28, knock-in reporter) PMID:17517686
- Ralgapa1: (TS28, RNA in situ) PMID:12200424
- Rasd2 (RASD family, member 2): (TS28, RNA in situ) PMID:15199135
- Rbfox1: (TS26, RNA in situ) PMID:21346316; (TS28, RNA in situ) PMID:21346316
- Rbfox3: (TS28, immunohistochemistry) PMID:25556659; (TS28, immunohistochemistry) PMID:18651664; 4 more
- Rcan1 (regulator of calcineurin 1): (TS28, knock-in reporter) PMID:12515860; (TS28, RNA in situ) PMID:11231093
- Reln: (TS25, immunohistochemistry) PMID:9223338; (TS25, RNA in situ) PMID:9182958; 2 more
- Rgma: (TS28, RNA in situ) PMID:23457482
- Rgmb: (TS28, RNA in situ) PMID:23457482
- Ring1: (TS28, RNA in situ) PMID:16786585; (TS26, RNA in situ) PMID:16786585
- Rnf2: (TS26, RNA in situ) PMID:16786585
- Rnf31: (TS28, RNA in situ) PMID:14678832
- Rnf7: (TS28, knock-in reporter) PMID:30269386; (TS27, knock-in reporter) PMID:30269386
- Rrp15: (TS28, RNA in situ) PMID:17163456
- Rspo1: (TS26, RNA in situ) PMID:37651925
- Rspo2: (TS26, RNA in situ) PMID:37651925
- Rufy3: (TS28, RNA in situ) PMID:15939374
- Rybp (RING1 and YY1 binding protein): (TS27, immunohistochemistry) PMID:16055728
- Ryr1: (TS28, RNA in situ) PMID:10788707; (TS27, RNA in situ) PMID:10788707
- Ryr2: (TS27, RNA in situ) PMID:10788707; (TS28, RNA in situ) PMID:10788707
- Ryr3: (TS28, RNA in situ) PMID:10788707; (TS27, RNA in situ) PMID:10788707
- Scg5: (TS28, RNA in situ) PMID:7824189
- Scrt2 (scratch family zinc finger 2): (TS28, RNA in situ) PMID:16773660
- Sema3c (sema domain, immunoglobulin domain (Ig), short basic domain, secreted, (semaphorin) 3C): (TS26, RNA in situ) PMID:24154525; (TS28, RNA in situ) PMID:24154525
- Sema4f: (TS26, RNA in situ) PMID:21945643; (TS27, RNA in situ) PMID:21945643; 1 more
- Sema5a: (TS28, knock-in reporter)
- Sema6d: (TS28, RNA in situ) PMID:14715272
- Serpinb6a: (TS27, RNA in situ) PMID:9875564
- Sez6: (TS27, RNA in situ) PMID:12351182
- Sgk1: (TS28, RNA in situ) PMID:11335130
- Sgsm1: (TS28, RNA in situ) PMID:17509819
- Sh3gl1: (TS28, RNA in situ) PMID:10816441
- Sh3gl2: (TS28, RNA in situ) PMID:10816441
- Sh3gl3: (TS28, RNA in situ) PMID:10816441
- Shank3: (TS28, knock-in reporter) PMID:25852484
- Shh: (TS27, RNA in situ) PMID:11748155; (TS28, RNA in situ) PMID:11748155; 1 more
- Sil1: (TS28, immunohistochemistry) PMID:16282978
- Sin3a: (TS28, RNA in situ) PMID:27399968
- Six3: (TS28, RNA in situ) PMID:15973738
- Slc17a6: (TS28, RNA in situ) PMID:33408624
- Slc17a7 (solute carrier family 17 (sodium-dependent inorganic phosphate cotransporter), member 7): (TS28, immunohistochemistry) PMID:23180766; (TS28, immunohistochemistry) PMID:27713499; 2 more
- Slc1a2: (TS27, RNA in situ) PMID:8601800; (TS28, RNA in situ) PMID:8601800
- Slc1a3: (TS27, RNA in situ) PMID:8601800; (TS28, RNA in situ) PMID:8601800
- Slc22a6: (TS28, knock-in reporter)
- Slc25a27: (TS28, immunohistochemistry) PMID:19646951
- Slc29a4: (TS28, RNA in situ) PMID:17408864
- Slc32a1: (TS28, immunohistochemistry) PMID:22262902
- Slc6a4: (TS28, immunohistochemistry) PMID:19625505; (TS27, immunohistochemistry) PMID:19625505
- Slc7a14: (TS28, immunohistochemistry) PMID:35394837
- Slitrk1: (TS28, RNA in situ) PMID:19924824
- Slitrk2: (TS28, RNA in situ) PMID:19924824
- Slitrk3: (TS28, RNA in situ) PMID:19924824; (TS26, RNA in situ) PMID:19924824
- Slitrk4: (TS28, RNA in situ) PMID:19924824
- Slitrk5: (TS28, RNA in situ) PMID:19924824; (TS26, RNA in situ) PMID:19924824
- Smarca1: (TS28, RNA in situ) PMID:11359880
- Snap47: (TS28, RNA in situ) PMID:16621800
- Snca: (TS26, immunohistochemistry) PMID:19885730; (TS27, immunohistochemistry) PMID:19885730; 1 more
- Snx3: (TS28, RNA in situ) PMID:20817026; (TS26, RNA in situ) PMID:20817026
- Socs2 (suppressor of cytokine signaling 2): (TS27, RNA in situ) PMID:10867663; (TS28, RNA in situ) PMID:10867663
- Sorcs1: (TS28, RNA in situ) PMID:18315530
- Sorcs2: (TS27, RNA in situ) PMID:24715575; (TS28, RNA in situ) PMID:24715575
- Sorcs3: (TS28, RNA in situ) PMID:24715575
- Sorl1: (TS28, RNA in situ) PMID:9510025; (TS28, RNA in situ) PMID:9726247
- Sox1: (TS28, knock-in reporter) PMID:12923295
- Sox11: (TS28, RNA in situ) PMID:24154525; (TS24, RNA in situ) PMID:10925158; 2 more
- Sox2: (TS26, immunohistochemistry) PMID:24038449; (TS24, immunohistochemistry) PMID:39557142; 4 more
- Sox4: (TS26, RNA in situ) PMID:24154525; (TS27, RNA in situ) PMID:10925158; 2 more
- Sparc: (TS28, immunohistochemistry) PMID:18366138; (TS27, immunohistochemistry) PMID:18366138
- Spon1: (TS27, RNA in situ) PMID:10409509; (TS28, RNA in situ) PMID:10409509; 1 more
- Sptan1: (TS28, immunohistochemistry) PMID:33107105
- Srgap1: (TS28, RNA in situ) PMID:19137586; (TS27, RNA in situ) PMID:19137586
- Srgap3: (TS27, RNA in situ) PMID:19137586; (TS28, RNA in situ) PMID:19137586; 1 more
- Srsf1: (TS28, immunohistochemistry) PMID:22718948
- Sst: (TS28, immunohistochemistry) PMID:25047565; (TS28, immunohistochemistry) PMID:27713499
- Sstr1: (TS28, knock-in reporter)
- St8sia2: (TS27, RNA in situ) PMID:9231707
- Stk16 (serine/threonine kinase 16): (TS28, RNA in situ) PMID:9817935
- Stk17b: (TS28, RNA in situ) PMID:16517594
- Stx12: (TS26, immunohistochemistry) PMID:12172780; (TS28, immunohistochemistry) PMID:12172780
- Sv2a: (TS28, immunohistochemistry) PMID:23937191; (TS27, immunohistochemistry) PMID:23937191
- Syngr1: (TS28, RNA in situ) PMID:9760194
- Syp: (TS25, RNA in situ) PMID:24694561; (TS28, immunohistochemistry) PMID:27713690; 1 more
- Tardbp: (TS28, knock-in reporter) PMID:20040602
- Tbata: (TS28, RNA in situ) PMID:17961552; (TS28, immunohistochemistry) PMID:17961552
- Tbr1: (TS25, immunohistochemistry) PMID:33042990; (TS28, RNA in situ) PMID:7619531; 2 more
- Tead1: (TS24, immunohistochemistry) PMID:39557142
- Tenm1: (TS28, RNA in situ) PMID:12915301; (TS28, RNA in situ) PMID:16919471
- Tenm2: (TS28, RNA in situ) PMID:12915301; (TS24, RNA in situ) PMID:38713721; 2 more
- Tenm3: (TS24, RNA in situ) PMID:38713721; (TS27, RNA in situ) PMID:38713721
- Tenm4: (TS27, RNA in situ) PMID:38713721; (TS28, RNA in situ) PMID:16919471; 2 more
- Tet2: (TS28, immunohistochemistry) PMID:26378518
- Tgfa: (TS28, immunohistochemistry) PMID:15652357
- Tiam2 (T cell lymphoma invasion and metastasis 2): (TS28, RNA in situ) PMID:11900975
- Tmeff1: (TS28, RNA in situ) PMID:11025219
- Tmem132a: (TS28, RNA in situ) PMID:35690356
- Tmem132e: (TS28, RNA in situ) PMID:35690356
- Tmem35a: (TS28, immunohistochemistry) PMID:27170659
- Tmem50b: (TS28, RNA in situ) PMID:18541381
- Tmlhe: (TS28, RNA in situ) PMID:17408883
- Tmod2: (TS28, knock-in reporter) PMID:12799133
- Tnc: (TS26, RNA in situ) PMID:15084498; (TS26, RNA in situ) PMID:24154525; 1 more
- Tnfaip1: (TS25, immunohistochemistry) PMID:24737445; (TS28, immunohistochemistry) PMID:24737445
- Tnfrsf19: (TS27, RNA in situ) PMID:12763585
- Tnk2: (TS26, RNA in situ) PMID:16750431; (TS28, RNA in situ) PMID:16750431; 1 more
- Tnmd: (TS28, RNA in situ) PMID:11357195
- Tpcn1: (TS28, RNA in situ) PMID:19557428
- Tpp1: (TS28, knock-in reporter)
- Traf4: (TS28, RNA in situ) PMID:9507120
- Trim24: (TS28, RNA in situ) PMID:10525195
- Trim9: (TS28, immunohistochemistry) PMID:27147649
- Trp53: (TS28, RNA in situ) PMID:19968968
- Trpc4 (transient receptor potential cation channel, subfamily C, member 4): (TS28, RNA in situ) PMID:17345099; (TS28, immunohistochemistry) PMID:17345099
- Trpv4 (transient receptor potential cation channel, subfamily V, member 4): (TS27, RNA in situ) PMID:25637662; (TS28, RNA in situ) PMID:25637662
- Tsc22d4: (TS28, RNA in situ) PMID:15895388
- Tspan5: (TS27, RNA in situ) PMID:11472858; (TS28, RNA in situ) PMID:11472858
- Tspyl2: (TS28, immunohistochemistry) PMID:16374801; (TS28, immunohistochemistry) PMID:21576927
- Ttc3: (TS28, RNA in situ) PMID:10473140
- Tub: (TS28, RNA in situ) PMID:9700199
- Tuba8: (TS26, RNA in situ) PMID:19896110; (TS27, RNA in situ) PMID:19896110; 1 more
- Ulk4: (TS28, immunohistochemistry) PMID:24284070
- Unc5a: (TS28, RNA in situ) PMID:23457482
- Unc5b: (TS28, RNA in situ) PMID:23457482
- Unc5c: (TS28, RNA in situ) PMID:23457482
- Unc5d (unc-5 netrin receptor D): (TS28, RNA in situ) PMID:23457482
- Upf3b (UPF3 regulator of nonsense transcripts homolog B (yeast)): (TS28, RNA in situ) PMID:23821644; (TS26, RNA in situ) PMID:23821644; 1 more
- Vangl1: (TS28, RNA in situ) PMID:16487141
- Vangl2: (TS28, RNA in situ) PMID:16487141
- Vbp1: (TS28, RNA in situ) PMID:9931330
- Vdac1: (TS28, immunohistochemistry) PMID:19646951
- Vim: (TS26, immunohistochemistry) PMID:23285135
- Wac: (TS28, immunohistochemistry) PMID:37402055; (TS25, immunohistochemistry) PMID:37402055
- Wdr45: (TS27, immunohistochemistry) PMID:34799629; (TS25, immunohistochemistry) PMID:34799629; 1 more
- Wfs1: (TS28, RNA in situ) PMID:24694561; (TS27, RNA in situ) PMID:24694561
- Wiz: (TS28, RNA in situ) PMID:9795207
- Wnt7b: (TS25, RNA in situ) PMID:15164427
- Zbtb20: (TS26, immunohistochemistry) PMID:11744704; (TS25, immunohistochemistry) PMID:23863479; 4 more
- Zeb2: (TS28, RNA in situ) PMID:15006694
- Zfhx2os: (TS28, RNA in situ) PMID:16257534
- Zfp2 (zinc finger protein 2): (TS28, RNA in situ) PMID:3409867
- Zfp568: (TS28, immunohistochemistry) PMID:23071813
- Zic2: (TS28, immunohistochemistry) PMID:18755297

Identifier: EMAPA:19037
Parent terms: part of hippocampal formation
Child terms with annotated genes: dentate gyrus hilus (68); dentate gyrus layer (271); dentate gyrus subgranular zone (380)
